Compound: fluvoxamine
Species: Homo sapiens
Database: Probes & Drugs

Targets (6):
- ADRA1A (adrenoceptor alpha 1A): biochemical pActivity 5.89
- ADRA2C (adrenoceptor alpha 2C): biochemical pActivity 5.72
- HTR2C (5-hydroxytryptamine receptor 2C): biochemical pActivity 5.17
- SLC6A2 (solute carrier family 6 member 2): biochemical pActivity 5.85
- SLC6A3 (solute carrier family 6 member 3): biochemical pActivity 5.04
- SLC6A4 (solute carrier family 6 member 4): biochemical pActivity 8.64
